# Netherton syndrome

Organism: Homo sapiens
Source: DISEASES (Jensen lab), knowledge channel; confidence from 1 to 5

A skin disease that is characterized by chronic skin inflammation, trichorrhexis invaginata, atopic dermatitis and has material basis in mutations in the SPINK5 gene resulting in reduced capacity to inhibit serine proteases expressed in the skin.

Genes annotated directly (1):
- SPINK5 (serine peptidase inhibitor Kazal type 5): confidence 5, MedlinePlus

Identifier: DOID:0050474
Synonyms: Comel-Netherton syndrome; ichthyosiform erythroderma with hypotrichosis and hyper-IgE; ICHTHYOSIS LINEARIS CIRCUMFLEXA; NETH; Netherton disease; NS
Parent terms: is a autosomal recessive congenital ichthyosis; is a syndrome; is a Multiple Abnormalities
